# serous adenocarcinoma cell line

Organism: Homo sapiens
Source: Harmonizome dataset TISSUES Text-mining Tissue Protein Expression Evidence Scores
Set type: tissue
Association: protein-tissue associations from automated text-mining of biomedical literature
Measurement: association by text-mining

Genes (50):
- AMBP (alpha-1-microglobulin/bikunin precursor)
- BIK (BCL2 interacting killer)
- VASH2 (vasohibin 2)
- CTDSP2 (CTD small phosphatase 2)
- PLAU (plasminogen activator, urokinase)
- RHAG (Rh associated glycoprotein)
- VASH1 (vasohibin 1)
- HELZ (helicase with zinc finger)
- PAPPA (pappalysin 1)
- SEMA3C (semaphorin 3C)
- ARHGAP18 (Rho GTPase activating protein 18)
- STARD13 (StAR related lipid transfer domain containing 13)
- SLC25A20 (solute carrier family 25 member 20)
- UGDH (UDP-glucose 6-dehydrogenase)
- UPP1 (uridine phosphorylase 1)
- HMGA2 (high mobility group AT-hook 2)
- TYMP (thymidine phosphorylase)
- ASPN (asporin)
- CRABP2 (cellular retinoic acid binding protein 2)
- ST14 (ST14 transmembrane serine protease matriptase)
- TGFBR2 (transforming growth factor beta receptor 2)
- TGFB1 (transforming growth factor beta 1)
- BCAN (brevican)
- PLG (plasminogen)
- SMAD3 (SMAD family member 3)
- IL32 (interleukin 32)
- DHDH (dihydrodiol dehydrogenase)
- CLDN3 (claudin 3)
- SMAD2 (SMAD family member 2)
- GPX3 (glutathione peroxidase 3)
- MUC6 (mucin 6, oligomeric mucus/gel-forming (gene/pseudogene))
- HNF1B (HNF1 homeobox B)
- CLDN4 (claudin 4)
- SRC (SRC proto-oncogene, non-receptor tyrosine kinase)
- GCH1 (GTP cyclohydrolase 1)
- TGFBR1 (transforming growth factor beta receptor 1)
- ZEB1 (zinc finger E-box binding homeobox 1)
- SDC1 (syndecan 1)
- AIRE (autoimmune regulator)
- ERBB2 (erb-b2 receptor tyrosine kinase 2)
- G6PC1 (glucose-6-phosphatase catalytic subunit 1)
- CLDN1 (claudin 1)
- ANPEP (alanyl aminopeptidase, membrane)
- CLDN7 (claudin 7)
- GLB1 (galactosidase beta 1)
- HGF (hepatocyte growth factor)
- ERBB4 (erb-b2 receptor tyrosine kinase 4)
- HBEGF (heparin binding EGF like growth factor)
- AKT1 (AKT serine/threonine kinase 1)
- ERBB3 (erb-b2 receptor tyrosine kinase 3)
